KIR2DL4 (Homo sapiens): relations recorded in curated interaction databases

KIR2DL4 interacts with ATP12A (BioGRID) [PMID 33961781]; ATP13A1 (BioGRID) [PMID 33961781]; ATP1A3 (BioGRID) [PMID 33961781]; ATP2B2 (BioGRID) [PMID 33961781]; ATP2B4 (BioGRID) [PMID 33961781]; B4GALT1 (BioGRID) [PMID 33961781]; BPIFA1 (IntAct/BioGRID) [PMID 32296183]; C3orf52 (BioGRID) [PMID 33961781]; CANT1 (BioGRID) [PMID 33961781]; CCDC51 (BioGRID) [PMID 33961781]; CD44 (BioGRID) [PMID 33961781]; CD70 (BioGRID) [PMID 33961781]; CERS6 (BioGRID) [PMID 33961781]; CHPT1 (BioGRID) [PMID 33961781]; CIP2A (BioGRID) [PMID 33961781]; DNAJB5 (BioGRID) [PMID 33961781]; DOLK (BioGRID) [PMID 33961781]; DSC2 (BioGRID) [PMID 33961781]; EXOC2 (BioGRID) [PMID 33961781]; EXOC3 (BioGRID) [PMID 33961781]; FAM234A (BioGRID) [PMID 33961781]; FAM3C (BioGRID) [PMID 33961781]; FASTKD1 (BioGRID) [PMID 33961781]; FCER1G (HPRD) [PMID 15778339]; FCGR3A (IntAct) [PMID 34158475].
KIR2DL4 interacts with FHL5 (IntAct/BioGRID) [PMID 32296183]; FIRRM (BioGRID) [PMID 33961781]; G6PC3 (BioGRID) [PMID 33961781]; GINM1 (BioGRID) [PMID 33961781]; GLMN (BioGRID) [PMID 33961781]; GPR89A (BioGRID) [PMID 33961781]; GPR89B (BioGRID) [PMID 33961781]; HGS (BioGRID) [PMID 33961781]; HLA-G (IntAct/BioGRID/HPRD) [PMID 10190900, 16487070]; INCA1 (IntAct/BioGRID) [PMID 32296183]; INTS2 (BioGRID) [PMID 33961781]; INTS3 (BioGRID) [PMID 33961781]; INTS4 (BioGRID) [PMID 33961781]; IPO7 (BioGRID) [PMID 33961781]; IPO8 (BioGRID) [PMID 33961781]; JMJD8 (BioGRID) [PMID 33961781]; KIF14 (BioGRID) [PMID 33961781]; LAPTM4B (BioGRID) [PMID 33961781]; LDLR (BioGRID) [PMID 33961781]; LRP12 (BioGRID) [PMID 33961781]; LTN1 (BioGRID) [PMID 33961781]; MLF1 (BioGRID) [PMID 33961781]; MOXD1 (BioGRID) [PMID 33961781]; MTCH2 (BioGRID) [PMID 33961781]; MYADM (BioGRID) [PMID 33961781].
KIR2DL4 interacts with NCR3LG1 (BioGRID) [PMID 33961781]; NELFB (BioGRID) [PMID 33961781]; NELFCD (BioGRID) [PMID 33961781]; PHLDB3 (BioGRID) [PMID 33961781]; PIGA (BioGRID) [PMID 33961781]; PKP2 (BioGRID) [PMID 33961781]; PNMA6A (BioGRID) [PMID 33961781]; PRKDC (BioGRID) [PMID 33961781]; PTPN11 (BioGRID) [PMID 33961781]; RBPMS (IntAct/BioGRID) [PMID 25416956]; RELT (BioGRID) [PMID 33961781]; RHBDF2 (BioGRID) [PMID 33961781]; RHOBTB3 (BioGRID) [PMID 33961781]; RINT1 (BioGRID) [PMID 33961781]; RNF216 (BioGRID) [PMID 21270397]; SCAMP1 (BioGRID) [PMID 33961781]; SEMG1 (BioGRID) [PMID 33961781]; SETX (BioGRID) [PMID 33961781]; SLC19A2 (BioGRID) [PMID 33961781]; SLC30A5 (BioGRID) [PMID 33961781]; SLC30A6 (BioGRID) [PMID 33961781]; SLC39A13 (BioGRID) [PMID 33961781]; SLC47A1 (BioGRID) [PMID 33961781]; SLC9A6 (BioGRID) [PMID 33961781]; SPPL2A (BioGRID) [PMID 33961781].
KIR2DL4 interacts with STAG2 (BioGRID) [PMID 33961781]; STAT1 (IntAct) [PMID 34158475]; STX10 (BioGRID) [PMID 33961781]; TBC1D9 (BioGRID) [PMID 33961781]; TBC1D9B (BioGRID) [PMID 33961781]; TIMMDC1 (IntAct/BioGRID) [PMID 32296183]; TMED7 (BioGRID) [PMID 33961781]; TNFRSF10B (BioGRID) [PMID 33961781]; TNPO2 (BioGRID) [PMID 33961781]; TNPO3 (BioGRID) [PMID 33961781]; TRAF6 (BioGRID) [PMID 24337384]; TRIP6 (IntAct/BioGRID) [PMID 25416956]; TSPAN6 (BioGRID) [PMID 33961781]; VAMP3 (BioGRID) [PMID 33961781]; VPS8 (BioGRID) [PMID 33961781]; XPO4 (BioGRID) [PMID 33961781]; XPO6 (BioGRID) [PMID 33961781]; XPOT (BioGRID) [PMID 33961781]; YIF1A (BioGRID) [PMID 33961781]; YIPF3 (BioGRID) [PMID 33961781]; ZW10 (BioGRID) [PMID 33961781].